Organism: Mus musculus
Source: Rat Genome Database disease ontology annotations
Evidence codes: IEP expression pattern; ISO sequence orthology

Genes annotated directly (5):
- C3 (complement component 3): IEP PMID:8746955
- Ccl4 (C-C motif chemokine ligand 4): ISO PMID:16250882
- Tlr4 (toll-like receptor 4): ISO PMID:21691936
- Tlr9 (toll-like receptor 9): resistance, ISO PMID:17321466
- Cxcr2 (C-X-C motif chemokine receptor 2): ISO from CTD PMID:16041010

Disease: mastitis
A breast disease characterized by painful infection of the breast tissue.
Identifier: DOID:10690
Synonyms: breast inflammation; inflammatory breast disease; inflammatory disease of breast
Parent terms: is a breast disease; is a Puerperal Disorders
